GO term: mitotic cell cycle
Species: Macaca mulatta
Database: Gene Ontology annotations
Description: Progression through the phases of the mitotic cell cycle, the most common eukaryotic cell cycle, which canonically comprises four successive phases called G1, S, G2, and M and includes replication of the genome and the subsequent segregation of chromosomes into daughter cells. In some variant cell cycles nuclear replication or nuclear division may not be followed by cell division, or G1 and G2 phases may be absent.
Identifier: GO:0000278
Parent terms: is a cell cycle
Child terms with annotated genes: endomitotic cell cycle (1); cell cycle comprising mitosis without cytokinesis (1); mitotic cell cycle process (387)
Aspect: biological process
Further genes annotated only to more specific terms: 354
Evidence codes: IBA biological aspect of ancestor; IEA electronic annotation

Genes annotated directly (1):
- CENPW (centromere protein W): involved in, IEA; IBA

Genes annotated directly: involved in, IEA (40):
ABRAXAS2 ARPP19 AURKA BAP1 CDC23 CENPC CHFR CLTCL1 CUL3 DIS3L2 EDNRA FBXL7 FIRRM GEM IK JTB KIF15 KIF18A KIF18B MIS12 NCAPD2 NEK2 NEK4 NUDT15 PHF13
PLK1 PPP1R12A PRDM5 RECQL5 SETDB2 SNX18 SNX33 SNX9 TBCD USP16 WAPL WEE1 WEE2 XRCC2 ZW10

Genes annotated directly: involved in, IBA (34):
- A0A1D5QZ85
- ANAPC10 (anaphase promoting complex subunit 10)
- ATM (ATM serine/threonine kinase)
- ATR (ATR serine/threonine kinase)
- CDT1 (chromatin licensing and DNA replication factor 1)
- CIT (citron rho-interacting serine/threonine kinase)
- HASPIN (histone H3 associated protein kinase)
- LOC710110 (tubulin alpha-1C chain)
- MCPH1 (microcephalin 1)
- MYB (MYB proto-oncogene, transcription factor)
- MYBL1 (MYB proto-oncogene like 1)
- MYBL2 (MYB proto-oncogene like 2)
- NEDD1 (NEDD1 gamma-tubulin ring complex targeting factor)
- PPP2CA (protein phosphatase 2 catalytic subunit alpha)
- PPP2CB (protein phosphatase 2 catalytic subunit beta)
- PTPN6 (protein tyrosine phosphatase non-receptor type 6)
- SKA2 (spindle and kinetochore associated complex subunit 2)
- SKA3 (spindle and kinetochore associated complex subunit 3)
- TUBAL3 (tubulin alpha like 3)
- TUBB (tubulin beta class I)
- TUBB1 (tubulin beta 1 class VI)
- TUBB2B
- TUBB3 (tubulin beta 3 class III)
- TUBB4A (tubulin beta 4A class IVa)
- TUBB6 (tubulin beta 6 class V)
- TUBD1 (tubulin delta 1)
- TUBE1 (tubulin epsilon 1)
- TUBG2 (tubulin gamma 2)
- TUBGCP2 (tubulin gamma complex component 2)
- TUBGCP3 (tubulin gamma complex component 3)
- TUBGCP4 (tubulin gamma complex component 4)
- TUBGCP5 (tubulin gamma complex component 5)
- TUBGCP6 (tubulin gamma complex component 6)
- WDHD1 (WD repeat and HMG-box DNA binding protein 1)

Genes annotated directly: involved in, IBA; IEA (7):
- A0A5F8AM90
- CENPT (centromere protein T)
- CLTC (clathrin heavy chain)
- CENPF (centromere protein F)
- SKA1 (spindle and kinetochore associated complex subunit 1)
- CENPE (centromere protein E)
- NEK9 (NIMA related kinase 9)
